# tRNA pseudouridine(55) synthase activity

Organism: Macaca mulatta
Source: Gene Ontology annotations
Aspect: molecular function
Evidence codes: IBA biological aspect of ancestor; IEA electronic annotation

Catalysis of the reaction: uridine(55) in tRNA = pseudouridine(55) in tRNA.

Genes annotated directly (3):
- PUS10 (pseudouridine synthase 10): enables, IBA; IEA
- TRUB1 (TruB pseudouridine synthase family member 1): enables, IEA
- TRUB2 (TruB pseudouridine synthase family member 2): enables, IEA

Identifier: GO:0160148
Parent terms: is a tRNA pseudouridine synthase activity
